# BMPR1B

Organism: Homo sapiens
Source: miEAA, TransmiR Transcription factors precursor

microRNAs (1):
hsa-mir-21
